astrocyte activation involved in immune response
Bos taurus, Gene Ontology annotations

A change in the morphology or behavior of an astrocyte resulting from exposure to an activating factor such as a cellular or soluble ligand, leading to the initiation or perpetuation of an immune response.

Identifier: GO:0002265
Parent terms: is a cell activation involved in immune response; is a astrocyte activation
Aspect: biological process
Evidence codes: IEA electronic annotation

Genes annotated directly (1):
- GRN (granulin precursor): involved in, IEA
